# recurrent pneumonia

Organism: Homo sapiens
Source: Harmonizome dataset HPO Gene-Disease Associations
Set type: phenotype
Association: gene-phenotype associations by mapping disease genes to disease phenotypes
Measurement: association by data aggregation

An increased susceptibility to pneumonia as manifested by a history of recurrent episodes of pneumonia. (Human Phenotype Ontology, HP_0006532)

Genes (26):
ALMS1 BLNK CD79B CFTR COL11A2 COL2A1 CYBA CYBB DDR2 FMO3 GNPTAB ICOS IGHM IGLL1 NBN NCF1 NCF2 ODAD1 ORC6 PEPD PLOD1 TNFRSF11A TNFRSF13B TNFRSF13C USB1
WDR19

Link: http://compbio.charite.de/hpoweb/showterm?id=HP:0006532
